Organism: Saccharomyces cerevisiae S288C
Source: Saccharomyces Genome Database phenotype annotations

Genes whose perturbation gives this phenotype (1):
- ERG4 (delta(24(24(1)))-sterol reductase): null, classical genetics, stain specific with decreased resistance in the W303 background, but normal levels of resistance in  PMID:27711131

Phenotype: resistance to chemicals: normal (valinomycin)
Parent terms: is a resistance to chemicals: normal
